16675456-table1
Homo sapiens, Harmonizome dataset GeneSigDB Published Gene Signatures

Study: PMID:16675456
Link: http://genesigdb.org/genesigdb/signaturedetail.jsp?signatureId=16675456-table1
Set type: PubMedID
Association: gene-PubMedID associations by PubMedID of publication reporting gene signature
Measurement: association by data aggregation

Genes (42):
- AEBP1 (AE binding protein 1)
- ARVCF (ARVCF delta catenin family member)
- BCL2 (BCL2 apoptosis regulator)
- BIRC5 (baculoviral IAP repeat containing 5)
- CALCR (calcitonin receptor)
- CALCRL (calcitonin receptor like receptor)
- CBX6 (chromobox 6)
- CD86 (CD86 molecule)
- CDC37L1 (cell division cycle 37 like 1, HSP90 cochaperone)
- CMKLR1 (chemerin chemokine-like receptor 1)
- COL6A2 (collagen type VI alpha 2 chain)
- CRKL (CRK like proto-oncogene, adaptor protein)
- CTTN (cortactin)
- DAB2 (DAB adaptor protein 2)
- DACH2 (dachshund family transcription factor 2)
- DIABLO (diablo IAP-binding mitochondrial protein)
- EREG (epiregulin)
- FASLG (Fas ligand)
- FGFR1 (fibroblast growth factor receptor 1)
- HAUS1 (HAUS augmin like complex subunit 1)
- KLF13 (KLF transcription factor 13)
- KRT6B (keratin 6B)
- KRT7 (keratin 7)
- LANCL1 (LanC like glutathione S-transferase 1)
- NPY (neuropeptide Y)
- NR2E1 (nuclear receptor subfamily 2 group E member 1)
- NTRK1 (neurotrophic receptor tyrosine kinase 1)
- OGFRL1 (opioid growth factor receptor like 1)
- PDE1A (phosphodiesterase 1A)
- PDGFRA (platelet derived growth factor receptor alpha)
- PDZK1IP1 (PDZK1 interacting protein 1)
- PLK3 (polo like kinase 3)
- RAMP1 (receptor activity modifying protein 1)
- SOCS3 (suppressor of cytokine signaling 3)
- SOX4 (SRY-box transcription factor 4)
- SPON1 (spondin 1)
- SV2B (synaptic vesicle glycoprotein 2B)
- TIMP2 (TIMP metallopeptidase inhibitor 2)
- TNFRSF11A (TNF receptor superfamily member 11a)
- TWIST2 (twist family bHLH transcription factor 2)
- WDR1 (WD repeat domain 1)
- WNT5A (Wnt family member 5A)
